tibialis muscle
Mus musculus, Alliance of Genome Resources curated wild-type expression

Identifier: EMAPA:35867
Parent terms: is a triceps surae muscle
Child terms with annotated genes: tibialis anterior (163)
Aspect: anatomical structure

Genes expressed here (4):
- Myh1 (myosin, heavy polypeptide 1, skeletal muscle, adult): (TS28, RT-PCR) PMID:12547197
- Myh4 (myosin, heavy polypeptide 4, skeletal muscle): (TS28, RT-PCR) PMID:12547197
- Myo18b (myosin XVIIIb): (TS28, RT-PCR) PMID:12547197
- Pdzrn3 (PDZ domain containing RING finger 3): (TS24, immunohistochemistry) PMID:17576800; (TS27, immunohistochemistry) PMID:17576800; 1 more

Further genes annotated to more specific terms (160):
Tmod3, Tfb2m, Cacnb1, Itga7, Mettl21c, Dmd, Rock2, Med29, Med1, Emilin3, Mrps16, Krt19, Ldb3, Yif1a, Med21, Lemd2, Klhl41, Myf6, Med24, Dll1, Ulk1, Ckmt2, Mir30c-2, Myh6, Med27,
Nefh, Panx1, Med22, Plpp7, Vim, Prkar1a, Rb1, Zfp219, Acsl1, Yipf7, Slk, Fgf18, Gnl3, Ryr3, Med4, Myom1, Stac3, Tnnt2, Myh8, Bc1, Hacd3, Acadm, Mir30b, Cox5a, Mir486,
Ucp2, Syne1, Cdon, Mef2c, mt-Co1, Ryr1, Golga2, Synm, Med23, Mir30a, Cycs, Atp5f1b, Chrna1, Rbpms2, Esrra, Mstn, Gadd45a, mt-Nd2, Tmod4, Med6, Med26, Tnnc1, Med13, Mrln, Ucp3,
Panx3, Med28, P2ry6, Ppargc1a, Med31, Tnni2, Sync, Cdkn1b, Cdkn1c, Cdk8, Des, Cox4i2, Sox6, Ankrd2, Ash1l, Ppara, Sirt5, Rbpms, 2310065F04Rik, Tnni1, Myl4, Zfp106, Cox4i1, Rock1, Ankrd1,
Hacd1, Mymk, Ube4b, Ccng2, Prkaca, Nr3c1, Myh7, Med10, Foxk1, Acadl, Mir30c-1, Pitx2, Vcl, Cs, Myom2, Myh3, Vma21, Med12, Ppargc1b, Med7, Mylk3, Yipf5, Hacd2, Foxo4, Mir206,
Tnnt3, Pax7, Tfam, Med16, Mir1a-1, Med15, Mir499, Myod1, Myf5, Krt18, Krt8, Myom3, Tnni3, Cdkn1a, Med30, Sun2, Ascl2, Yif1b, Arglu1, Myh7b, Atp2a1, Myog, Mipep, Musk, Mfn2,
Tmod1, Prkar2a, Hadhb, Myh2, Tfb1m, Ccnc, Fis1, Mfn1, Med8, Nes
